# leukocyte adhesion deficiency

Organism: Drosophila melanogaster
Source: Alliance of Genome Resources disease annotations
Evidence codes: IEA electronic annotation

A combined T cell and B cell immunodeficiency that is characterized by defects affecting how white blood cells respond and travel to the site of a wound or infection affecting the immune system.

Associated genes (1):
- mys (myospheroid): implicated via orthology, IEA based on ITGB2 (Hsa)

Further genes annotated to more specific terms (2):
Fit2, Fit1

Identifier: DOID:6612
Synonyms: congenital leukocyte adherence deficiency; Leukocyte-Adhesion Deficiency Syndrome; Leukocyte-Adhesion Deficiency Syndromes
Parent terms: is a autosomal recessive disease; is a combined T cell and B cell immunodeficiency; is a leukocyte disease
Child terms with annotated genes: leukocyte adhesion deficiency 1 (3); leukocyte adhesion deficiency 3 (2)
